slk
Homo sapiens, Harmonizome dataset GeneRIF Biological Term Annotations

STE20-like kinase.  (NCBI Entrez Gene Database, 9748)

Set type: biological term
Association: gene-biological term associations from literature-supported statements describing functions of genes
Measurement: association by literature curation

Genes (9):
- MMP1 (matrix metallopeptidase 1)
- SRC (SRC proto-oncogene, non-receptor tyrosine kinase)
- MMP3 (matrix metallopeptidase 3)
- ERBB2 (erb-b2 receptor tyrosine kinase 2)
- CSNK2A1 (casein kinase 2 alpha 1)
- PXN (paxillin)
- DCTN1 (dynactin subunit 1)
- ABCB1 (ATP binding cassette subfamily B member 1)
- SLK (STE20 like kinase)
